Sarkidiornis melanotos: curated Gene Ontology annotations
Source: UniProt-GOA
Evidence codes: ISS sequence or structural similarity

extracellular region (cellular component, GO:0005576)
- prl (Prolactin): located in, ISS
